positive regulation of extracellular matrix disassembly
Sus scrofa, Gene Ontology annotations

Any process that increases the rate, frequency or extent of extracellular matrix disassembly. Extracellular matrix disassembly is a process that results in the breakdown of the extracellular matrix.

Identifier: GO:0090091
Parent terms: is a regulation of extracellular matrix disassembly; is a positive regulation of extracellular matrix organization
Regulates: positively regulates extracellular matrix disassembly
Aspect: biological process
Evidence codes: IEA electronic annotation

Genes annotated directly: involved in, IEA (5):
- MELTF (melanotransferrin)
- PDPN (podoplanin)
- DDR2 (discoidin domain receptor tyrosine kinase 2)
- IL6 (interleukin 6)
- PLAUR (plasminogen activator, urokinase receptor)
